Organism: Homo sapiens
Source: CellMarker 2.0
Tissue: Olfactory neuroepithelium
Condition: normal

Marker genes (1):
- CD1C (CD1c molecule): experiment (PMID 32066986)

Cell type: Dendritic cell, Olfactory neuroepithelium
Cell Ontology: CL:0000451
Papers: Single cell analysis of olfactory neurogenesis and differentiation in adult humans. Nature neuroscience 2020 (PMID 32066986)
